Organism: Homo sapiens
Source: TransmiR v3, ChIP-seq

Level 1: binding at a predicted promoter (1):
hsa-mir-12136

Level 2: binding at a promoter supported by high-throughput data (1):
hsa-mir-4485

Transcription factor: PDHA1 (pyruvate dehydrogenase E1 subunit alpha 1)
